# E2F8 (E2F transcription factor 8)

Organism: Homo sapiens
Source: ChEA3 tissue library, cervix
Content: genes co-expressed with the factor in samples of this tissue

Co-expressed genes (300):
DDX31, EXOSC2, CUZD1, EEF1A1P3, SHTN1, ATAD2, UMPS, MACROH2A1, NPM1P9, SDHAP3, ESPL1, FANCI, ASXL1, EIF3FP1, PAXIP1, RFC5, POLQ, CPSF7, SRD5A1, FHDC1, MYO19, SMC4, ZNF695, CENPP, EWSR1,
TBC1D31, RBM12, TTI1, DDX18P1, XPO5, AC005042.2, CDC45, POLA1, MTG1, RP11-173G21.1, MCM3, RP11-677N16.1, FANCB, RFWD3, MCM8, AHCTF1, RYKP1, NUP98, POLE, RP11-288K12.1, TAS2R18P, TAF4B, ITGA2B, NAA40, BAIAP2L1,
DDX12P, POLE2, TRIM27, PRMT3, KANSL2, HELLS, FANCA, MTHFD1P1, MCM5, RANBP17, ZC3H14, RIMKLB, EEF1A1P25, PPRC1, RP11-280O24.3, TOP3A, REV1, ACAD9, MSH2, TENT4A, TOPBP1, KRT8P39, KIF23, FBXO46, FAAH2,
CEP85, SMC1A, CARS1, ANAPC5, GEN1, POGK, LIG3, CTD-2522E6.4, TRA2B, EED, FAN1, CDC6, TMCO6, SPIN3, RP11-420K10.1, SPRN, CTPS1, ENOSF1, DDX56, CTC-455F18.3, INTS10, DUTP2, OXTR, RP11-343C2.10, RFC4,
MEGF11, DNA2, SUPV3L1, CCDC14, MTARC1, TICRR, TAS2R19, SPICE1, SMG1P3, CEP192, SCML2, SNX18P25, INTS7, RWDD4P1, EIF4A1P8, ZNF335, MTND2P32, RPL4P6, ACOT8, PDCL3P5, UHRF1, RP11-1264N5.1, GINS3, NAA25, MTHFD1L,
BMP5, RAD54L, RP11-767L7.1, GAPDHP39, MED22, HROB, AC093838.4, CNTF, STXBP5L, TATDN2P2, DGCR8, MMS19, CDAN1, SF3B3, TAF5, MGA, ESYT3, DDX39B, KLRC4, NSUN2, NAP1L4, RP1-106C24.1, AC069063.2, WEE1, KNTC1,
RIF1, LETMD1, KIF22, INVS, CENPO, PARPBP, TRAPPC9, DOCK5, CT45A5, CTC-250P20.1, NLE1, RP11-315D16.2, TAS2R31, DMD, GMPS, ZNF324B, ZCCHC8, ZFYVE27, RNF121, YARS2, TNPO1P1, OR13K1P, RP11-365D9.1, RPSAP13, PACRGL,
GNL3L, DDX18P5, SRSF10, BRCA1, YAF2, DDX11, TAF2, NDUFA9P1, GAPDHP61, TAS2R15P, TAS2R30, OTULIN, KYNU, ZNF507, BTF3P12, DPH7, ECPAS, AL356585.1, AL356585.2, METTL3, PHF12, TRMU, AP004290.1, GSTO3P, RP11-420B22.2,
RBL1, NUP85, CPLANE1, IQCB1, NDC80, NPIPB6, WASH3P, ACTR5, SMG1, ASPM, UBE3C, NUDT13, ILF2P1, TOE1, RP1-154J13.3, FANCM, CHAF1A, POLR1B, BMP2, RP11-438N5.2, PPHLN1, CPSF6, PLEKHA1, MORC4, ICE1,
FBXO5, DRG2, RP11-820K3.4, WDR27, ZDHHC13, RP11-2H8.4, MDN1, POLR2J2, RP11-22B23.1, MPP3, LTO1, GREB1L, MAPK14, B3GAT1, KRT18P15, POLA2, KCNK5, LSG1, WDR33, AP004289.1, RAF1, RP11-532F6.2, RP11-974F13.5, DZIP1L, KIF21A,
RAD51, SH3GLB2, ZNF75BP, VPS13A, PDE9A, TMIGD2, COA1, ZNF740, FAM86C2P, INTS4, NOP56, BTAF1, TUBGCP4, ATP8A2P2, INSYN2A, ERVFRD-1, SNX18P10, MTRR, SPATA12, TMEM45A, RP11-98J23.1, GAPVD1, TUBG2, SDHAP2, RP11-39E3.4,
CDC25A, AC012358.4, GS1-165B14.2, HSPBAP1, ALDH7A1P1, KRT20, ZDHHC16, GEMIN4, CDK16, SPAG5, AC012066.1, KRT12, EIF4HP2, RTL10, FIRRM, CEP72, SINHCAFP1, WDR76, RP11-75A9.3, GSTM3P2, SMAD2, RP11-452G18.1, KIF24, SHPK, PHYHIP
